Organism: Mus musculus (genes given as human orthologs)
Source: Harmonizome dataset Allen Brain Atlas Adult Mouse Brain Tissue Gene Expression Profiles
Set type: tissue
Association: gene-tissue associations by differential expression of gene across tissues
Measurement: gene expression by in situ hybridization

High expression (894):
GPR55, SLC46A1, MAB21L4, ZNF394, OPTC, ARRB1, LRRC71, GRIA4, ADGRG6, SLAIN2, NRG3, TMEM94, NAT8B, CDC42BPA, CKAP4, MANBA, EEF1AKMT1, B3GNT5, SERF2, CHML, DYTN, FOXK2, ACOT2, CCDC17, APPL2,
LHPP, DRG2, DUSP10, PES1, THEM4, MRPL9, SYNE1, SLC35D2, ST8SIA5, ANKRD12, DNHD1, KCNN3, CYTH3, KITLG, CDH22, RAD9A, RNF112, CXCL14, GPR180, B3GALNT2, PTCHD4, PHC2, MTCL1, IDE, AFF1,
ALPK2, FAM78B, OPN3, LHX1, LRIG1, MIS18BP1, RICTOR, DCUN1D5, PTPRM, GPR37L1, PCBP4, ASTN2, CEP126, CLCN7, CORO2B, TEX261, DCAF6, EN2, PRPF38B, APH1B, ARHGAP31, UBE2L3, PAQR6, UAP1L1, KDM2B,
PREX2, UQCR10, HEATR3, PDHX, RELN, RELA, FAR2, PDE5A, DAP, RFX4, RNF19B, KNDC1, ARHGAP5, GNA13, EMC7, HSD11B1, DIRAS2, GDPD1, TMEM47, PPP6R2, ZNF142, CALHM2, PITPNM1, PEX13, VIM,
CNR1, DIPK2A, CASQ2, PRKG1, CDK5RAP2, CDK17, GPR63, FNIP2, RAG2, CCDC28B, PCDHGB3, LRRFIP1, GAREM2, OGG1, ZDHHC14, PCSK6, COXFA4L2, TMEM64, SLC41A3, HECA, SPRY3, WDR38, SOX9, SEPTIN2, ZNF445,
EFHB, LAMTOR3, QRSL1, CFAP300, SLC25A18, GABRG2, SLC25A40, NTM, TTLL10, NPAS3, PPP1R17, SLC6A1, TST, POLR3K, LIN28A, SAT1, NREP, NEXN, AP2A1, CBLL1, TRPC3, TTLL5, NLRP10, SFR1, AQP4,
SELENOS, SAYSD1, NWD1, SLC9A3, COL18A1, FAM107B, SVIL, ABLIM1, FOXP4, RAB33B, CLDND1, DYRK2, CERK, ATP2A3, PAXBP1, SLC4A4, HEATR5A, EDNRB, HOMER3, PLXDC1, MYORG, FGF7, PTPRZ1, OR10C1, TSPAN11,
FAAP100, RDH11, MPZL1, HEPACAM, IL7, NEUROD1, RO60, DGKZ, EDEM3, IER3IP1, PIGC, TJP2, RXYLT1, MMP24, CTHRC1, RAF1, CCL1, ETFA, ANO6, FAM107A, FAM167A, ABCD3, ITPRIPL2, SNAPC3, MPEG1,
DCK, GNG13, FGD3, WIZ, RAB5C, RMDN3, ZIC1, CRHR1, BZW2, LOC100507656, BTBD3, THSD7A, GRM4, KRT27, PCDHAC2, AASDH, CADM3, CARD6, HTR1B, SEC61A1, G6PD, CRTAM, PRSS57, HOPX, SPSB1,
ACSBG1, KRABD3, GDF10, SYNDIG1, HCN4, PDCL, MCC, CHN2, ALS2, KMT2A, PARP4, LRP8, DEGS1, IK, RPTOR, HBEGF, GRIN2C, PPFIA1, SPECC1, DIPK1B, CBLN1, ICMT, DNALI1, MLPH, SLC35C1,
PCDHGA1, CDC42EP4, ITGB1BP1, NR1H4, CEP72, ZNF780B, SLC2A1, PSD2, PEPD, CEP76, ARAP2, PRAG1, LGI4, ZNF799, SNRNP200, PPTC7, RADIL, NR1I2, LGR4, CDK2AP2, PLEKHD1, PAPPA2, FSHR, MTMR4, HK2,
CEP295NL, SLC1A3, PPM1B, HELT, RHOC, MTSS1, GPHB5, NAA16, MRPL53, PPT2, TFCP2L1, C1orf21, STRN3, THEMIS, LCAT, VMAC, GRID2, PTPRR, STK17B, HES3, METRN, LURAP1, TMEM204, RBFOX2, INTS11,
MPP3, POLE4, TMEM201, PPP6R1, LAPTM4B, SMOX, RAB43, SLC35D1, FAM117A, IL16, GRIK2, PDP2, OPRD1, AKT2, FOXA2, ATP1B2, PKP3, SLC20A2, HIPK2, KRT76, THRAP3, A2M, PTPN13, PLPP6, ODF2,
KCNIP1, WFDC1, KIT, WFDC5, TMEM41A, CBLN3, CAPN10, KLF8, MSI1, DAO, KCNK10, E2F1, IER3, STRIP2, TOMM40L, RABEP1, PBK, DUS3L, TBX3, GIT2, LXN, PRDM16, EXOC6B, RARRES2, TRIM10,
MIA3, HHEX, INPP4A, ARAP1, FOXO3, EXOSC1, ZNF518B, SYBU, ZNF14, KCNT1, SLC1A6, ZNF266, CCDC137, ETV1, PATJ, DGKD, SMG1, FBXO33, RIMS2, CXCR1, KCNA6, H4C16, PFKFB4, DLL4, P2RX4,
HUNK, FMC1, SELENON, ITGA3, HIF3A, TMX3, SNRK, NAV2, RAB34, PIGK, ARHGEF37, EML5, GLDC, RASEF, HYKK, PKD2L2, POGK, C1orf198, CALU, TSPAN9, MRGPRG, SLC22A4, ZNF219, ATP1A2, MRPL16,
ZBTB46, THOC2, DARS1, TIMP4, PCP2, ERC1, PLTP, FXR2, MYO10, GSAP, CCL3L3, TM2D2, CLDN5, INPP5E, SFXN5, SPTB, TMEM109, RAPGEFL1, TMEM33, RBL2, PDE9A, SETD4, MRPL49, PTPN22, ZEB1,
CCDC97, ERRFI1, KCTD2, ABHD3, BCAR1, TRMT9B, CHD7, SEMA7A, SCFD1, HTRA1, CA8, JUP, HPCAL1, CATSPER1, PCDHGC3, SMARCD2, CDKN1B, CR2, PSPC1, DGCR2, WNT3, ITFG2, CDAN1, WDR54, TUBB3,
KCNC1, LINGO3, NTN1, CEP85, WWTR1, GJA1, HERC3, EBF1, GALNT13, PCDHAC1, C20orf141, PLA2G7, ITGA8, MTUS1, DNAJC3, DUSP5, SAMD8, KRT5, FANCI, BTG1, PLS1, NFKBIL1, IFT70B, CNTN6, CDH15,
PTPRB, PAGR1, GSKIP, PROK2, IGFBP5, IPO5, PDRG1, OR9A2, SEC31B, NHSL1, CCNK, NRG2, PVALB, ASPH, RTP2, POLR1B, H1-0, LRCH1, PPP1R16B, HCN1, FILIP1L, RGS8, DPP6, INTS6, BTBD1,
CCDC116, SYTL3, RHOU, OR10S1, NCOA1, MRTFB, TLNRD1, ST3GAL2, EHD2, SRL, CHERP, TRIL, TBC1D32, PCM1, TMEM135, PCDHGA3, RNH1, SPAG8, TFF1, IGLON5, DBI, GRIN1, CHGB, OR1L8, PYGL,
STAC, TTLL4, DACH1, FLVCR1, SPINT1, WSCD2, VAPA, HDAC8, RPRD1B, GFOD1, CBFA2T3, ATXN7L1, MYBPC1, PALS2, MIEF1, FCGBP, ARHGAP26, CSDC2, RPS6KA1, ABCG1, TLE3, IL6ST, VWCE, GRM1, FRMPD4,
MTCH2, CCDC90B, PMM2, MIER1, THAP12, AP1S2, MAPKBP1, ACKR1, UBASH3B, GABRA1, HERPUD2, SMC3, PPARGC1B, SKI, TOB1, GPC6, SLCO1B3, UBR7, ZNF3, APLP2, ARFGAP1, ZFC3H1, ZIC2, TSPAN31, HAUS5,
GRAMD2B, GAPT, HIPK1, SLC66A2, NKAIN4, PCDHGA6, TM4SF1, INCENP, BRPF1, SIX2, KCNIP4, DNAH6, EBF2, SRGAP3, EXPH5, CALB2, ARHGAP20, HSPA14, SEMA3A, SOX15, SBK3, TTLL3, MAP3K14, PSORS1C2, GTPBP10,
RP2, WHRN, NUP153, DGKE, RUSC1, CAMKK2, CDH18, VPS26B, SLFNL1, CNNM1, UMOD, WDR20, ITCH, TMC3, INPP1, LOC100132146, CELF4, DDIT3, PALLD, ORAI3, SERINC2, PHF10, TAF9B, CABCOCO1, GLI1,
HECTD4, DPF3, TUBGCP4, GPRC5C, NEK2, LRRC20, PHACTR4, CD9, CYP20A1, FAM20A, C1RL, RPH3A, PHF3, PXN, TMEM145, FCHSD1, VPS13B, ZFP36L1, AP1AR, ANKEF1, DIDO1, AUTS2, PDE1C, TOLLIP, SHISA6,
PROP1, DNM3, MFSD12, TMA7, RHOBTB3, CDON, PLA2G2F, CAPN15, TPST2, BOC, AMER3, WASHC4, CSRP2, IFTAP, KHNYN, ATP2B3, RORA, PI16, PIEZO1, CCDC88A, PCED1A, PIM1, COL27A1, SGMS1, DGUOK,
ZNF641, COL5A1, RHOD, BCAR3, C18orf32, LATS2, MRPS25, LIN7A, CEP152, ATN1, POFUT2, SPATA4, PTAR1, LPO, DNAJC4, ID4, TOB2, MBD5, MAX, LFNG, MRPL46, NCOR1, KCNG4, KCNG2, JMJD1C,
SLC2A2, PCDHGB6, RNF166, PEBP1, ZNF521, CREG1, MYEF2, GTF2E1, MYO3A, DPP10, PCDHGA5, GM2A, TTC16, CEP120, PLXDC2, PHF2, TMF1, SLC35E4, SYT12, RGS5, TPRKB, UBN2, ELOVL6, SFXN4, SH2D6,
ZNF346, ZNF687, CDKN1A, OR52I2, MRPL3, OPA3, MAST1, PLEKHO2, STK36, TMBIM1, CACNA1G, DBNDD2, ACTBL2, FOSL1, UCP1, MAMDC2, CCNT2, CLEC16A, ARK2N, PCDHB8, INPP5A, OR56A4, PUM2, DENND4C, ELOVL2,
NRN1L, TRAP1, RCOR2, SYNE2, RNF43, PCSK4, CKAP5, GEN1, DIPK1C, CACFD1, FRRS1L, DOCK9, OR4E2, TRIM3, PRKG2, ZMAT3, POLR2J, SPATA25, SESTD1, CDC42EP1, C2orf81, JHY, UCN, TMEM89, CCDC191,
MLLT6, GIPC2, CFAP126, NLRP12, VAMP3, PRDX6, RBMS1, SIL1, GOPC, ME1, ORAI2, RPS6KA5, COL5A3, CFAP54, PAX6, ETNPPL, SLX4IP, DKK4, PDILT, PLEKHG2, ZFPM2, SRD5A3, BMP1, GLRX2, RHOT1,
RTEL1, PORCN, PCDHGA2, ZIC5, PGC, EIF2AK2, ID2, SLC7A8, PWWP2A, ELMOD3, MEX3C, OR7A17, AASS, PCGF2, SVEP1, ARL4C, FBXL3, DNAH12, TNC, PSMB9, PPDPF, RGMA, DDX3Y, EPAS1, NYAP2,
PTPN9, PTGER3, SNX31, PIGG, SLC16A9, TRIB1, SAPCD2, TSPAN15, MLST8, CCL28, C20orf96, MDK, CLMN, MEGF10, MXRA8, DVL3, CABLES1, LALBA, HNRNPM, NEU4, LRRC8C, DTX1, SCNN1B, RRP15, ECE1,
GLIPR1L2, PCDHGA7, MAF1, BHLHE23, CHST14, PCDHGA8, PSEN2, STEAP2, GYG1, PCDHB15, RAB5IF, LOC100506944, NODAL, ANKUB1, CDK16, FAM185A, DNER, PGCKA1, ITPKB, CYP2C8, LHX5, CYP27A1, PPP4R4, CYP26B1, PLCH2,
SON, CLPB, PYCR1, DNAI1, MYBPC3, VSIG1, HYLS1, ARHGEF26, PLPBP, PCDHA13, ACTL6A, C6orf118, RPS17, CLDN12, GJD4, GSPT1, PATL1, OSBPL2, MRGPRX4

Low expression (540):
CRYZ, PPFIA3, RABGAP1L, BHLHA15, DSG1, CST9L, C1orf54, FSCN2, HARS2, GLP2R, WDR12, MFAP2, GRHPR, YIPF4, TDRD3, CD5, EZH1, UGT1A3, VILL, HOXA4, FAM241B, ALPK1, STRIP1, CST5, FGL1,
DENND4A, PGM2, THBS3, RNASEH2B, CXCL17, HTR3A, NXNL1, CCS, SIRT3, HES5, TGFBRAP1, DDI2, KHDRBS3, PCGF6, DNAJC8, CASTOR1, ASCC2, NMUR2, ANKRD11, POMGNT2, TANGO2, ERMAP, MAGEB16, IL18BP, RFC4,
TUBA1B, CCR5, HIC1, NLE1, SLC12A9, NOL3, N4BP2L1, HTR2A, ADGRG2, CD96, NARS2, RNF207, TCL1A, ASPDH, MYL6B, RIMBP2, GGA2, F2, ARPC5, SPATA19, C2, ACTL6B, UPP2, FBXO32, HESX1,
ANPEP, DR1, MBL2, RALGPS2, HSD17B13, CTNNBIP1, FUCA2, RBL1, MAP3K11, CWC25, SLF1, ITGB3, GPR61, RLN3, RBM19, MS4A6A, GKN1, PDIA5, SGK2, GBP7, SLIT3, NUDT15, CETN2, IL27, ARHGDIA,
PKN1, TERF1, KCNMB3, VPS37C, SLC35B3, NMT2, ADAT1, GRPR, UNC45A, CREM, YPEL3, PFDN1, LINS1, MTERF2, CARM1, TRH, RGS7, HGFAC, PRR5, PDK1, C1orf35, GNL1, ENAH, TMEM258, NOL12,
ATG16L2, LEPROT, GSTM3, KRCC1, ZNF366, ATG4A, TLR1, FAM174C, ARC, BCKDK, NDST2, LMO7, MMP23B, SLC1A1, PRICKLE2, PITX3, LRRC8B, SHISA4, ERBB3, TOR1AIP2, LDAF1, DRAM2, BIK, TMEM120B, SYN1,
CIAO3, WDR45B, RBP4, GTF2H1, ARL5A, TOR1B, BSND, ARPC1A, SYPL2, DNAJC13, SEPTIN14, TRPC5, C11orf24, ADRA1A, LANCL2, WNT11, F11R, TSLIG3C, ADD2, SLC35G6, ZFAND2B, SLC22A17, ALDH1B1, ATXN7L3B, PHKA2,
WDR47, REXO2, PDLIM1, TNPO3, CATSPERZ, MED7, FAM161B, SYCP3, SH3BP1, SH3BP5L, CRYBG3, PHF23, XXYLT1, TGFB1I1, APC, PTF1A, DCXR, CACNB1, ARHGEF1, EFHD2, IMP3, TIPIN, FBF1, POGLUT2, FIGLA,
USP1, RPS28, CCNC, TCEAL9, MMS22L, OR8H1, SMC5, RGS4, MATCAP2, CPA6, SHTN1, SERPINA10, RAB17, ALOX12, LAMP5, PTBP3, CXCL13, GPR45, ANKRD2, CDRT4, NCR1, SASS6, NDUFS6, XPO7, EP400,
TMEM125, SFXN2, GAL3ST1, ASPHD2, ADRB1, RCC1, CEP192, RCCD1, IQCJ, EID3, EVI2B, CSK, DENND1C, IL2RG, RPS15, MATN4, PAK3, BAX, NUDT1, YME1L1, HMGCR, KLHL10, PDE4A, ATP12A, MTMR6,
PLEKHA1, PPM1E, KRT23, FBXW10, OR4Q3, MYH11, INSYN2A, SNRNP27, ARHGEF25, ULK3, VRK2, TOR1AIP1, PCYOX1, TFPT, HDAC5, ENTPD5, HACE1, ATL1, CAMK1G, EIPR1, CRTAC1, DHFR, MC4R, FGD2, PATZ1,
GABRB3, RAB27A, TBC1D14, SPATA31F1, TMEM39B, RPS27L, CSNK1E, LTB4R, SMURF1, GLIS2, GABRB1, POC1A, MTIF2, C3orf70, DTYMK, CSNK1G2, LRRC55, TMEM9, PLBD1, CCDC182, DHRS1, KHK, LRRC40, SLC17A5, ZSWIM6,
ALDH3A1, KLHL21, CCN4, ARF5, SWI5, MTERF1, ARFIP2, KCNV2, PSMA7, GFI1, SLC66A1, GPR68, SEC61A2, PPIA, CD5L, SULT1B1, BCL2L2, REEP6, MSH2, CYP8B1, DDN, DISC1, DDIT4L, FAR1, CCL21,
MCM6, CLTA, PRF1, RETSAT, PTP4A2, FANCE, RAB27B, PPID, TIMM50, RAB38, NIPSNAP3A, GET4, MACC1, TGM4, CSTF2, ALX3, SYTL5, TSPAN10, UNC119, SH3BP4, MCEE, NSUN2, PIP4K2A, EVC, TENT5A,
GPC1, HDAC1, CABP2, SSBP2, CRK, MYH4, VTA1, BEND7, NME3, SLC45A3, ATP10A, FAM110A, TNNI1, GALNS, HIRIP3, POU2F2, ADCK5, ZSWIM1, EXOSC2, NOP16, SIRPB1, SLC44A4, MARF1, PARP14, ABCG2,
EIF4EBP2, POLR2C, FASTKD5, HEATR1, USP37, CARD11, ENTPD7, ADPGK, FLJ22184, GABRG3, TK1, RAB9A, LTO1, HOXD8, RABEPK, GLE1, RIOK2, L2HGDH, RIOK3, CENPH, PEX3, NXF1, TRAM2, ARMC6, SCN4A,
AP2S1, CD2BP2, ACVR2B, PPP1R21, NPAS4, AURKA, RAP2C, B3GALNT1, NUP43, POLR3C, NMT1, PHF12, PFN2, AFF3, DLGAP3, NECAB2, BEND5, COMT, FBP1, CLEC4A, PTH2R, B4GALT3, ERLIN1, CTSK, TNFRSF19,
PDE6A, FLYWCH1, OR2V2, HNF4A, APLP1, SLC22A1, INTS10, NSMCE3, ATP6V0C, CCL20, CLDN6, CARHSP1, OMA1, ZFYVE19, RBM3, HABP2, MLLT11, FHL2, DIO3, PLA2G6, NUFIP1, OR2T1, EIF3B, MMRN2, AP5M1,
ABCB6, HAUS1, MED4, CAMKMT, MTHFD1L, CEP250, H2AZ2, SBNO1, DMXL2, TM7SF2, EEFSEC, NRP2, SNAPC1, CCN3, VSNL1, DACT2, FAM171B, PNMT, VPS37A, NVL, KISS1, ACO1, MYBBP1A, CMPK1, EXO5,
NCSTN, WDR17, NPFF, AFG1L, FIMP1, BNC1, TASP1, SCN5A, GET3, YLPM1, CDK20, AURKC, LIME1, BOP1, ERBB4, FSCN1, EIF6, GRIPAP1, GALNT11, AMOTL1, MACIR, TSEN34, ASH1L, MGAT1, LRP3,
BBS7, COX7A2L, EIF3A, NUCB2, FBXO45, ANKRD13C, CKAP2, PPFIA2, CCDC28A, RPL23, NT5C1B, NFYB, BSCL2, PAFAH2, RALBP1, CRISPLD1, RPL13A, CWC15, TFDP1, CYRIB, RNASEH2C, GJB4, TLE1, ANGEL2, F2RL2,
RSAD1, COG2, AP2A2, RPS6KA4, ENTPD1, FABP3, TXNDC9, DUSP26, PNLIPRP2, HMCES, FCHO2, ROCK2, ADCK1, H2BC10, WDR1

Gene list: Central lobule
The central lobule is a small square lobule, situated in the anterior cerebellar notch. It overlaps the lingula, from which it is separated by the precentral fissure; laterally, it extends along the upper and anterior part of each hemisphere, where it forms a wing-like prolongation, the ala lobuli centralis. [WP,unvetted]. (Uber Anatomy Ontology, UBERON_0003021)
